Curated Gene Ontology annotations of one organism
Evidence codes: EXP inferred from experiment; IDA direct assay; IPI physical interaction; ISS sequence or structural similarity

protein binding (molecular function, GO:0005515)
- P04512 (Non-structural glycoprotein 4): enables, IPI with UniProtKB:P17301 PMID:18587047; enables, IPI with UniProtKB:P56199 PMID:18587047

receptor-mediated virion attachment to host cell (biological process, GO:0046813)
- P03533 (Outer capsid glycoprotein VP7): involved in, IDA PMID:12941907

extracellular region (cellular component, GO:0005576)
- P04512: located in, EXP PMID:17035333

host cell mitochondrion (cellular component, GO:0033650)
- P11203 (Non-structural protein 6): located in, EXP PMID:26404393

host cell rough endoplasmic reticulum membrane (cellular component, GO:0044169)
- P04512: located in, ISS

Organism: Simian rotavirus A/SA11-both
